Disease: agnathia-otocephaly complex
Species: Xenopus laevis
Database: Alliance of Genome Resources disease annotations
Description: A physical disorder characterized by mandibular hypoplasia or agnathia, ventromedial auricular malposition (melotia) and/or auricular fusion (synotia), and microstomia with oroglossal hypoplasia or aglossia. Holoprosencephaly is the most commonly identified association, but skeletal, genitourinary and cardiovascular anomalies and situs inversus have been reported.
Identifier: DOID:0060341
Synonyms: agnathia-holoprosencephaly; agnathia-holoprosencephaly-situs inversus syndrome; AGOTC; dysgnathia complex; dysgnathia complex, agnathia-holoprosencephaly; otocephaly
Parent terms: is a physical disorder; is a holoprosencephaly; is a Jaw Abnormalities
Evidence codes: IEA electronic annotation

Associated genes (2):
- prrx1.L (paired related homeobox 1 L homeolog): implicated via orthology, IEA based on PRRX1 (Hsa)
- prrx1.S (paired related homeobox 1 S homeolog): implicated via orthology, IEA based on PRRX1 (Hsa)
